Dyschromatosis Universalis Hereditaria 1
Homo sapiens, Rat Genome Database disease ontology annotations

Dyschromatosis universalis hereditaria (DUH) is a rare autosomal dominant genodermatosis characterized by irregularly shaped, asymptomatic hyper- and hypopigmented macules that appear in infancy or early childhood and occur in a generalized distribution over the trunk, limbs, and sometimes the face. Involvement of the palms or soles is unusual. Abnormalities of hair and nails have been reported, and DUH may be associated with abnormalities of dermal connective tissue, nerve tissue, or other systemic complications. Dyschromatosis universalis hereditaria-1 (DUH1) is caused by heterozygous mutation in the SASH1 gene on chromosome 6q24. (OMIM)

Identifier: DOID:9002761
Synonyms: DUH1
Parent terms: is a dyschromatosis universalis hereditaria
Evidence codes: EXP inferred from experiment; IAGP association of genotype and phenotype

Genes annotated directly (1):
- SASH1 (SAM and SH3 domain containing 1): EXP from CTD; IAGP from ClinVar; IAGP from OMIM; 2 more
